Organism: Homo sapiens
Source: Harmonizome dataset dbGAP Gene-Trait Associations
Set type: trait
Association: gene-trait associations curated from genetic association studies
Measurement: genetic association by data aggregation from genome-wide association and other genetic association studies

Genes (17):
GPR176, AGBL3, CAMK4, CYP27C1, SEMA3C, SCAPER, ARHGAP24, LTA4H, NKAIN2, OSBPL3, EBF1, IRS1, PBX1, GADL1, BFSP2, ERC2, NPAS3

Set: Varicose Veins
A vein disease that is characterized by swollen, twisted veins visible just under the surface of the skin. (Human Disease Ontology, DOID_799)
